Organism: Sus scrofa
Source: Gene Ontology annotations
Aspect: biological process
Evidence codes: IEA electronic annotation

Genes annotated directly: involved in, IEA (5):
LRRC8A PLK3 ATF2 MAP2K7 MAPK13

Further genes annotated to more specific terms (22):
PTGS2, LRRC8E, ATP1A1, TRPV3, CASP3, TRPV4, CAPN3, AKR1B1, AQP5, SCN7A, DDX3X, NLK, LRRC8D, SLC4A11, RCSD1, WNK1, AQP1, EPO, SLC12A5, WNK3, MYLK, OXSR1

GO term: response to osmotic stress
Any process that results in a change in state or activity of a cell or an organism (in terms of movement, secretion, enzyme production, gene expression, etc.) as a result of a stimulus indicating an increase or decrease in the concentration of solutes outside the organism or cell.
Identifier: GO:0006970
Synonyms: osmotic response; osmotic stress response
Parent terms: is a response to stress; is a response to abiotic stimulus
Child terms with annotated genes: hypotonic response (5); hyperosmotic response (7); response to salt stress (3); response to non-ionic osmotic stress (1); cellular response to osmotic stress (21)
